positive regulation of cholesterol transport
Gallus gallus, Gene Ontology annotations

Any process that activates or increases the frequency, rate or extent of the directed movement of cholesterol into, out of or within a cell, or between cells, by means of some agent such as a transporter or pore.

Identifier: GO:0032376
Synonyms: up regulation of cholesterol transport; up-regulation of cholesterol transport; upregulation of cholesterol transport
Parent terms: is a positive regulation of sterol transport; is a regulation of cholesterol transport
Regulates: positively regulates cholesterol transport
Child terms with annotated genes: positive regulation of cholesterol efflux (12); positive regulation of intracellular cholesterol transport (2); positive regulation of reverse cholesterol transport (1)
Aspect: biological process
Evidence codes: IEA electronic annotation

Genes annotated directly: involved in, IEA (5):
ABCA12, ABCA13, ABCB1, LIPG, NR1H3

Further genes annotated to more specific terms (14):
ABCA1, EEPD1, PLTP, CAV1, PTCH1, SIRT1, LDLRAP1, ADIPOQ, APOA1, ABCG1, ABCG4, SCP2, ABCA3, ABCA5
